microRNA set: growth cone (GO:0030426)
Species: Rattus norvegicus
Database: miEAA, GO Annotations indirect mature

microRNAs (20):
- rno-let-7a-5p
- rno-miR-1-3p
- rno-miR-128-3p
- rno-miR-138-5p
- rno-miR-139-5p
- rno-miR-140-5p
- rno-miR-141-3p
- rno-miR-145-5p
- rno-miR-146a-5p
- rno-miR-181a-5p
- rno-miR-181d-3p
- rno-miR-195-5p
- rno-miR-200a-3p
- rno-miR-21-5p
- rno-miR-290
- rno-miR-30a-5p
- rno-miR-34a-3p
- rno-miR-34a-5p
- rno-miR-93-5p
- rno-miR-9a-5p
